Gene set: rgs1
Organism: Homo sapiens
Source: Harmonizome dataset GeneRIF Biological Term Annotations
Set type: biological term
Association: gene-biological term associations from literature-supported statements describing functions of genes
Measurement: association by literature curation
regulator of G-protein signaling 1. This gene encodes a member of the regulator of G-protein signalling family. This protein is located on the cytosolic side of the plasma membrane and contains a conserved, 120 amino acid motif called the RGS domain. The protein attenuates the signalling activity of G-proteins by binding to activated, GTP-bound G alpha subunits and acting as a GTPase activating protein (GAP), increasing the rate of conversion of the GTP to GDP. This hydrolysis allows the G alpha subunits to bind G beta/gamma subunit heterodimers, forming inactive G-protein heterotrimers, thereby terminating the signal. [provided by RefSeq, Jul 2008] (NCBI Entrez Gene Database, 5996)

Genes (4):
RGS1, RGS13, RGS2, RGS5
